# esophageal atresia/tracheoesophageal fistula

Organism: Xenopus laevis
Source: Alliance of Genome Resources disease annotations
Evidence codes: IEA electronic annotation

A gastrointestinal system disease that is characterized by abnormal development of the esophagus and trachea where the upper esophagus does not connect (atresia) to the lower esophagus and stomach and may also include tracheoesophageal fistula where the esophagus and the trachea are abnormally connected which allows fluids from the esophagus to get into the airways and interfere with breathing.

Associated genes (2):
- hnf1b.L (HNF1 homeobox B L homeolog): implicated via orthology, IEA based on HNF1B (Hsa)
- hnf1b.S (HNF1 homeobox B S homeolog): implicated via orthology, IEA based on HNF1B (Hsa)

Identifier: DOID:0080171
Synonyms: Ea-Tef; esophageal atresia and/or tracheoesophageal fistula; esophageal atresia with or without tracheoesophageal fistula; tracheoesophageal fistula with or without esohageal atresia
Parent terms: is a esophageal atresia; is a Tracheoesophageal Fistula
